GO term: regulation of glutathione biosynthetic process
Species: Rattus norvegicus
Database: Gene Ontology annotations
Description: Any process that modulates the frequency, rate or extent of glutathione biosynthetic process.
Identifier: GO:1903786
Synonyms: regulation of glutathione anabolism; regulation of glutathione biosynthesis; regulation of glutathione formation; regulation of glutathione synthesis
Parent terms: is a regulation of biosynthetic process; is a regulation of sulfur metabolic process
Regulates: regulates glutathione biosynthetic process
Child terms with annotated genes: positive regulation of glutathione biosynthetic process (2)
Aspect: biological process
Evidence codes: ISO sequence orthology

Genes annotated directly (1):
- Slc7a11 (solute carrier family 7 member 11): acts upstream of or within, ISO

Further genes annotated to more specific terms (2):
- Nfe2l2 (NFE2 like bZIP transcription factor 2)
- Eif2ak3 (eukaryotic translation initiation factor 2 alpha kinase 3)
